Relations of Homo sapiens IL4I1 in curated interaction databases, through Pathway Commons

IL4I1 interacts with CAP1 (BioGRID) [PMID 888800000487]; GLG1 (BioGRID) [PMID 888800000487]; HNRNPH1 (BioGRID) [PMID 26760575]; ITGB7 (BioGRID) [PMID 888800000487]; OPTN (IntAct) [PMID 32814053]; P4HB (BioGRID) [PMID 888800000487]; PHB1 (IntAct/BioGRID) [PMID 30021884]; RIGI (BioGRID) [PMID 32513696]; SLC25A3 (BioGRID) [PMID 888800000487]; SLC25A5 (BioGRID) [PMID 888800000487]; TMEM33 (BioGRID) [PMID 888800000487]; TMPRSS13 (BioGRID) [PMID 888800000487]; TRIM54 (IntAct/BioGRID) [PMID 31391242]; WFS1 (IntAct) [PMID 32814053].